Organism: Homo sapiens
Source: ChEA3 tissue library, hematopoietic
Content: genes co-expressed with the factor in samples of this tissue

Co-expressed genes (300):
HNRNPA1P37, RP11-515C16.7, DEFB123, MPC1L, RP11-379J13.1, RP11-268P4.2, AC000111.4, RNF138P1, RP11-548K12.5, FRG2FP, AC073135.3, RP4-736I12.1, FUNDC1, TLL1, MTCL3, TUBA5P, TEX47, COX6CP6, HMGB3P4, RP11-1081L13.3, OR10D5P, ST13P14, RNF138, SEBOX, NAA10,
AC079355.1, ECPAS, ZNF800, CDYL2, CCS, OR11H13P, SHQ1, ATOH7, GAPDHP24, RHOT1P3, YBX1P6, SP100, FRG2LP, OR10AG1, H2ACP1, TAF5, NLRP2B, IL20RB, RPSAP40, SNRPBP1, TEX11, HMGB1P18, RPS4XP10, RP11-506B6.5, VDAC1,
MED28P2, FRG2DP, MIGA1, TIAM2, PEX12P1, MGLL, KNOP1, ABTB3, RP11-468N14.1, RP11-307P22.1, KNOP1P4, CCDC162P, ERH, CARS2, HMGB1P12, AC104651.3, NME2P1, WDR27, PIP5K1A, MRPS31P5, CRACDL, PDSS1P1, FNDC3A, OFD1P6Y, ZCCHC9,
GP5, CLEC4C, UMOD, ABRAXAS1, RPS23P3, RP11-204E4.4, EXOSC1, DSTYK, ATP5MFP3, CHEK2, SH2D4A, RP11-548K12.3, RP11-536C10.1, MUC20, DOP1B, RP11-366M4.15, RP11-97O12.3, CYCSP32, TMEM178B, ANKRD18A, DBNDD1, KMT5C, POM121C, SLX9P1, RSBN1L,
NT5CP1, PIK3R3, RPL39P, GALR3, PNPT1P1, GDF5-AS1, CH507-9B2.5, ZBTB10, RP11-408I18.9, UPB1, TRAPPC12, RP11-146F11.4, VAMP8, SNAP23, COX5BP7, MRPS21P3, TDG, REV1, ZAN, UQCRFS1P3, NT5CP2, FCF1P8, CLEC12A, SERP1, PEX13,
PML, PCDHGA5, LY6G6C, IFNA13, RIMBP3, OR2C1, RP11-192N10.2, RPL7L1P13, CENPB, AMDHD1, PCBP2P1, RSL24D1P4, PAWR, RPL37P25, VCX3B, ZNF496, GAPDHP37, LRP12, AC006539.3, EVPL, PPP2R3C, ANKRD34A, HCN1, RP11-114H24.2, SNX19,
IFNA1, GEMIN2, CTD-2282P23.1, CNN2P9, ZBTB16, PPHLN1, PRR9, KRIT1, NIFKP9, MS4A4E, RP11-129H15.1, ATP5MGL, PDILT, SERINC4, TRIM27, RAF1P1, MMP13, PPFIA1, SPINK8, RP9P, RP11-554D15.2, VPS54, INSC, CNNM2, HMGB1P30,
ATP5MGP4, LIN7A, DCC, ZFP42, ANKS1A, IPPK, RP1-290I10.2, EDN1, PTCD1, RP11-666O2.5, TOR3A, RPL10AP2, MRPL30P1, UBE2V1P11, ANKRD20A11P, GNB5, COX6CP15, CCDC47, ZBTB7A, HSPA13, CTD-3105H18.18, RP11-788A1.1, RP11-173E2.1, POLR3E, DBF4B,
TMEM39A, AC009945.4, ATF2, RP11-2C24.5, MTCO3P29, PNPT1, RAD50, RIMBP3B, RP11-15J10.8, ARMC3, MUSK, PRSS40A, RPS20P22, RP11-261C10.7, MTCO3P40, RP11-310N16.1, UTP14C, MTATP6P29, DMBX1, TARDBP, AL450992.6, FAM227A, SHROOM1, MAP1LC3C, PNMA2,
ZNF879, NPM1P27, CHRNB2, MCEE, CYP4F36P, LRRC49, RP11-296A16.1, SLC24A5, PRDM9, RNF114, AC007326.1, RP11-177C12.1, HNRNPA1P32, GRM1, PTPRQ, FAM182B, RP11-478B9.3, ZYG11A, ASB7, FAM50A, AC013399.3, NAPEPLD, RPSAP41, RP1-99E18.2, HNRNPA1P41,
CMTM4, MTURN, NCCRP1, CAPSL, RP11-57C19.6, RP11-301A5.2, RP11-804M7.1, RP11-192H23.4, RP11-578F21.1, RP11-392E22.9, CTD-2410N18.1, SAFB2, AC005154.8, RP11-164N20.2, STMND1, MTND1P10, RP11-136H13.2, ABCC3, SAXO5, FKBPL, TRPM3, GOLGA6D, MTND1P34, EMILIN2, TNKS2,
ZNF625, WSB1, ARHGEF10, CLDN15, PROS2P, LRRC1, SPPL2A, ACOT11, TGFBRAP1, FMN1, SIX4, LRG1, ATP5F1EP2, SCN7A, ZNF691, DCLK3, POLR1D, SGTB, CLIP4, ZBTB8A, RNASE3, FPGT, HNRNPA1P23, OR7A10, GDPGP1

Transcription factor: PRDM4 (PR/SET domain 4)
